childhood-onset neurodegeneration with brain atrophy
Homo sapiens, Alliance of Genome Resources disease annotations

A neurodegenerative disease characterized by loss of motor and cognitive skills between ages 2 and 7 years with progressive cerebral and cerebellar atrophy, resulting in the inability to walk, absence of language, and profound intellectual disability, that has material basis in heterozygous mutation in the UBTF gene on chromosome 17q21.31.

Identifier: DOID:0070474
Synonyms: childhood-onset motor and cognitive regression syndrome with extrapyramidal movement disorder; CONDBA; INFANTILE OR CHILDHOOD ONSET NEURODEGENERATIVE DISEASE, GLOBAL DEVELOPMENTAL DELAY, AND INTELLECTUAL DISABILITY; UBTF E210K NEUROREGRESSION SYNDROME; UBTF-RELATED CONDITION; UBTF-RELATED DISORDER
Parent terms: is a autosomal dominant disease; is a neurodegenerative disease; is a Atrophy
Evidence codes: IAGP association of genotype and phenotype

Associated genes (1):
- UBTF (upstream binding transcription factor): implicated, IAGP
